Gene set: SMAD2
Species: Homo sapiens
Database: Harmonizome dataset Hub Proteins Protein-Protein Interactions
Description: SMAD family member 2. The protein encoded by this gene belongs to the SMAD, a family of proteins similar to the gene products of the Drosophila gene 'mothers against decapentaplegic' (Mad) and the C. elegans gene Sma. SMAD proteins are signal transducers and transcriptional modulators that mediate multiple signaling pathways. This protein mediates the signal of the transforming growth factor (TGF)-beta, and thus regulates multiple cellular processes, such as cell proliferation, apoptosis, and differentiation. This protein is recruited to the TGF-beta receptors through its interaction with the SMAD anchor for receptor activation (SARA) protein. In response to TGF-beta signal, this protein is phosphorylated by the TGF-beta receptors. The phosphorylation induces the dissociation of this protein with SARA and the association with the family member SMAD4. The association with SMAD4 is important for the translocation of this protein into the nucleus, where it binds to target promoters and forms a transcription repressor complex with other cofactors. This protein can also be phosphorylated by activin type 1 receptor kinase, and mediates the signal from the activin. Alternatively spliced transcript variants have been observed for this gene. [provided by RefSeq, May 2012] (NCBI Entrez Gene Database, 4087)
Link: http://www.ncbi.nlm.nih.gov/gene/4087
Set type: hub protein
Association: protein-hub protein associations from aggregated protein-protein interaction data
Measurement: association by data aggregation

Genes (361):
ABTB1, ACVR1, ACVR1B, ACVR1C, ACVRL1, AFDN, AKAP8L, AKT1, ANAPC10, ANAPC2, ANK3, ANP32B, ANP32E, ANTXR2, AP1B1, ARFGAP3, ARHGEF1, ARHGEF6, ARHGEF7, ARID1A, ARL4D, ATAD3B, ATP1A1, ATP1B1, ATP5ME,
ATP6V1D, AXIN1, BAZ1A, BEX3, BLTP1, BMPR1B, BPTF, BRCA1, BRCA2, BTBD2, BUB3, C1orf116, C22orf46P, CAD, CALM1, CAMK2A, CAMK2G, CAV1, CCDC25, CCT6A, CDC16, CDC27, CDC40, CDK2, CDK4,
CHGB, CISH, CITED2, CLTA, COPS5, CPSF7, CREBBP, CSH1, CSNK1D, CTNNB1, CUL5, CYP11A1, DAB2, DCAF6, DCAF7, DCUN1D1, DDX1, DDX3Y, DENND2B, DGKA, DHX8, DNAJA2, DNAJC7, DOCK8, DOCK9,
DPP10, DRAP1, DVL1, DYNC1H1, DYNC1I1, E2F4, EEF1A1, EID2, EIF3D, EIF3L, EIF4A2, EIF5B, ELAC2, EP300, EPB41L5, EPHB6, ERBIN, ERC1, ERCC3, ESF1, ESR1, ESR2, FAM161B, FBN2, FBXO3,
FHL1, FHL2, FHL3, FLNA, FOS, FOXG1, FOXH1, FOXO3, GATAD2B, GFAP, GFM2, GLI3, GNAS, GRIPAP1, GSC, GSK3B, GTF2I, GTF2IRD1, HDAC1, HDAC2, HECTD3, HGS, HIPK2, HMGN3, HNF4A,
HNRNPA3, HOXA13, HOXA9, HOXD13, HSPA1A, HSPD1, HUWE1, IFT57, IL1RAP, ING2, INSR, IRAK2, IRF3, IRF7, IRX1, ITCH, ITGB4, JUN, KAT2A, KAT2B, KHDRBS1, KIF5B, KLF5, KPNB1, LAMA5,
LEF1, LEMD3, LHX9, LITAF, LMO2, LRPAP1, MAP2K3, MAP3K7, MAPK1, MAPK3, MAPK8, MAPK9, MCF2L, MECOM, MED15, MED24, MED6, MEF2A, MEF2C, MELK, MFN2, MIR30E, MKS1, MTCH1, MYC,
MYO18A, MYO5A, MYOCD, NAGK, NAP1L1, NCOA3, NCOA6, NEDD4, NEDD4L, NEDD9, NEFM, NF1, NFYC, NOTCH4, NUAK2, NUP153, NUP214, OPA1, OS9, PAK1, PAPOLA, PAPPA, PARD3, PARD3B, PAXBP1,
PAXIP1, PBDC1, PCID2, PEX19, PIAS3, PIAS4, PIN1, PLIN3, PML, POLR3D, POU2AF1, PPAN, PPM1A, PPP1R9B, PPP2R1A, PPP2R2D, PRDM16, PREX2, PRKACB, PRKAR1A, PSAP, PSG11, PSG9, PSMD11, PSMD8,
PSPC1, PTMS, RAB34, RAB38, RAN, RANBP6, RANBP9, RARB, RASD2, RASL12, RBL1, RGS3, RHEBL1, RHOA, RHOBTB1, RHOD, RHOJ, RIMS1, RIN1, RIT1, RNF111, RNF123, RNPC3, ROCK1, RPL30,
RPL9, RPS14, RPS27A, RPS3A, RPS6KA3, RSF1, RUNX1, RUNX2, RUNX3, RXRA, S100A1, S100A4, SACK1G, SEMA6A, SENP2, SF3B2, SH2D2A, SIK3, SKI, SKIL, SLC25A3, SLC25A5, SLC25A6, SMAD1, SMAD2,
SMAD3, SMAD4, SMAD5, SMAD6, SMAD7, SMAD9, SMARCA4, SMARCC1, SMARCC2, SMURF1, SMURF2, SNAPIN, SNIP1, SNRNP200, SNRNP70, SNW1, SOD1, SORBS1, SOX9, SP1, SPART, SQOR, SQSTM1, SRI, SRSF11,
SRSF5, ST13, STAG1, STAMBP, STAMBPL1, STRAP, STUB1, SUPT6H, SURF6, SYT1, TAF3, TBC1D1, TCEAL6, TCF4, TERF1, TFCP2, TGFB1, TGFBR1, TGFBR2, TGFBRAP1, TGIF1, TGM2, TNNT1, TNRC6B, TOB1,
TOP1, TP53, TP63, TP73, TPR, TPT1, TRIM33, TRIM35, TRIM62, TSC2, TSPYL2, TUBA1B, TUBA4A, U2AF2, UBA52, UBC, UBR5, UCHL5, UHMK1, UNKL, USP9X, WASHC4, WRNIP1, WWP1, WWP2,
YY1, ZEB1, ZEB2, ZFR, ZFYVE16, ZFYVE9, ZMYND11, ZNF106, ZNF41, ZNF8, ZNHIT6
